microRNA set: FAT1
Species: Homo sapiens
Database: miEAA, miRTarBase mature

microRNAs (4):
- hsa-miR-222-3p
- hsa-miR-125b-5p
- hsa-miR-218-5p
- hsa-miR-181a-5p
